# negative regulation of defense response to virus

Organism: Bos taurus
Source: Gene Ontology annotations
Aspect: biological process
Evidence codes: IEA electronic annotation; ISS sequence or structural similarity

Any process that stops, prevents or reduces the rate or extent of antiviral mechanisms, thereby facilitating viral replication.

Genes annotated directly (5):
- ITCH (itchy E3 ubiquitin protein ligase): involved in, IEA
- C1QBP (complement C1q binding protein): involved in, ISS; IEA
- IFT54 (intraflagellar transport 54): involved in, IEA
- PPM1B (protein phosphatase, Mg2+/Mn2+ dependent 1B): involved in, ISS; IEA
- RNF26 (ring finger protein 26): involved in, IEA

Further genes annotated to more specific terms (2):
TARBP2 MUL1

Identifier: GO:0050687
Synonyms: down regulation of antiviral response; down-regulation of antiviral response; downregulation of antiviral response; negative regulation of antiviral response
Parent terms: is a negative regulation of response to biotic stimulus; is a negative regulation of defense response; is a negative regulation of response to external stimulus; is a regulation of defense response to virus
Regulates: negatively regulates defense response to virus
Child terms with annotated genes: negative regulation of defense response to virus by host (2)
